microRNA set: cellular response to interleukin-8 (GO:0098759)
Species: Mus musculus
Database: miEAA, GO Annotations indirect mature

microRNAs (4):
mmu-miR-9-5p, mmu-miR-7578, mmu-miR-181a-5p, mmu-miR-26a-5p
